Leopard Syndrome
Homo sapiens, Harmonizome dataset DisGeNET Gene-Disease Associations

OMIM mapping confirmed by DO. [SN]. (Human Disease Ontology, DOID_14291)

Link: https://www.disgenet.org/browser/0/1/0/C1969056
Set type: disease
Association: gene-disease associations curated from genetic association studies
Measurement: genetic association by data aggregation from genome-wide association and other genetic association studies

Genes (47):
- PPP1R13L (protein phosphatase 1 regulatory subunit 13 like)
- MRAS (muscle RAS oncogene homolog)
- RAF1 (Raf-1 proto-oncogene, serine/threonine kinase)
- SLC12A3 (solute carrier family 12 member 3)
- SOS2 (SOS Ras/Rho guanine nucleotide exchange factor 2)
- NFATC4 (nuclear factor of activated T cells 4)
- FBN1 (fibrillin 1)
- PTEN (phosphatase and tensin homolog)
- PPP1CB (protein phosphatase 1 catalytic subunit beta)
- BRAF (B-Raf proto-oncogene, serine/threonine kinase)
- LZTR1 (leucine zipper like post translational regulator 1)
- NF1 (neurofibromin 1)
- SASH1 (SAM and SH3 domain containing 1)
- SHOC2 (SHOC2 leucine rich repeat scaffold protein)
- RASA2 (RAS p21 protein activator 2)
- CDC73 (cell division cycle 73)
- EGF (epidermal growth factor)
- IRS1 (insulin receptor substrate 1)
- MAPK3 (mitogen-activated protein kinase 3)
- NRAS (NRAS proto-oncogene, GTPase)
- ACP1 (acid phosphatase 1)
- EPHB2 (EPH receptor B2)
- MAPK1 (mitogen-activated protein kinase 1)
- A2ML1 (alpha-2-macroglobulin like 1)
- RIT1 (Ras like without CAAX 1)
- SOS1 (SOS Ras/Rac guanine nucleotide exchange factor 1)
- EPHA2 (EPH receptor A2)
- KRAS (KRas proto-oncogene, GTPase)
- MAP2K1 (mitogen-activated protein kinase kinase 1)
- PTPN11 (protein tyrosine phosphatase non-receptor type 11)
- TSC1 (TSC complex subunit 1)
- TESC (tescalcin)
- FXN (frataxin)
- MAP2K7 (mitogen-activated protein kinase kinase 7)
- RASA1 (RAS p21 protein activator 1)
- PIK3CA (phosphatidylinositol-4,5-bisphosphate 3-kinase catalytic subunit alpha)
- AKT1 (AKT serine/threonine kinase 1)
- PIK3CD (phosphatidylinositol-4,5-bisphosphate 3-kinase catalytic subunit delta)
- PIK3CB (phosphatidylinositol-4,5-bisphosphate 3-kinase catalytic subunit beta)
- HRAS (HRas proto-oncogene, GTPase)
- RRAS (RAS related)
- GAB1 (GRB2 associated binding protein 1)
- DSP (desmoplakin)
- ZHX2 (zinc fingers and homeoboxes 2)
- PIK3CG (phosphatidylinositol-4,5-bisphosphate 3-kinase catalytic subunit gamma)
- MAP2K2 (mitogen-activated protein kinase kinase 2)
- MTOR (mechanistic target of rapamycin kinase)
